Organism: Rattus norvegicus
Source: Gene Ontology annotations
Aspect: biological process
Evidence codes: IDA direct assay; ISO sequence orthology

Genes annotated directly (4):
- Gsn (gelsolin): involved in, ISO
- Vil1 (villin 1): involved in, ISO
- Tpm1 (tropomyosin 1): involved in, IDA PMID:15779917
- Scin (scinderin): involved in, ISO

Shown not to apply (1):
- Myh9 (myosin, heavy chain 9): involved in, ISO

Further genes annotated to more specific terms (24):
4933400A11Rik Add1 Add2 Add3 Avil Capg Capza1 Capza2 Capza3 Capzb Eps8 Flii Lmod1 Lmod2 Lmod3 Rdx Svil Tmod1 Tmod2 Tmod3 Tmod4 Twf1 Twf2 Vill

GO term: actin filament capping
The binding of a protein or protein complex to the end of an actin filament, thus preventing the addition, exchange or removal of further actin subunits.
Identifier: GO:0051693
Parent terms: is a negative regulation of actin filament depolymerization; is a negative regulation of actin filament polymerization
Child terms with annotated genes: barbed-end actin filament capping (20); pointed-end actin filament capping (7)
